# Fanconi anemia complementation group Q

Organism: Rattus norvegicus
Source: Alliance of Genome Resources disease annotations
Evidence codes: IEA electronic annotation

A Fanconi anemia that has material basis in compound heterozygous mutation in the ERCC4 gene on chromosome 16p13.

Associated genes (2):
- Ercc4 (ERCC excision repair 4, endonuclease catalytic subunit): implicated via orthology, IEA based on ERCC4 (Hsa)
- Ercc4l1 (excision repair cross-complementing rodent repair deficiency, complementation group 4-like 1): implicated via orthology, IEA based on ERCC4 (Hsa)

Identifier: DOID:0111093
Synonyms: FANCQ
Parent terms: is a autosomal recessive disease; is a Fanconi anemia
